Term: erythromelalgia
Species: Homo sapiens
Database: DISEASES (Jensen lab), knowledge channel; confidence from 1 to 5
Description: A neuropathy that is characterized by intense, burning pain of affected extremities, severe redness and increased skin temperature.
Identifier: DOID:9240
Synonyms: erythermalgia; erythromelalgias
Parent terms: is a peripheral vascular disease; is a neuropathy

Genes annotated directly (1):
- SCN9A (sodium voltage-gated channel alpha subunit 9): confidence 5, MedlinePlus
